regulation of terminal button organization
Canis lupus familiaris, Gene Ontology annotations

Any process that modulates the frequency, rate or extent of terminal button organization.

Identifier: GO:2000331
Synonyms: regulation of bouton organization; regulation of presynaptic bouton organization; regulation of synaptic bouton organization; regulation of terminal bouton organization; regulation of terminal button organisation
Parent terms: is a regulation of presynapse organization
Regulates: regulates terminal button organization
Aspect: biological process
Evidence codes: IEA electronic annotation

Genes annotated directly (1):
- VPS35 (VPS35 retromer complex component): involved in, IEA
